Compound: CHLOROTHIAZIDE
Species: Homo sapiens
Database: Probes & Drugs

Targets (10):
- AMPC: biochemical pActivity 4.8
- CA1 (carbonic anhydrase 1): inhibitor; biochemical pActivity 6.34
- CA2 (carbonic anhydrase 2): inhibitor
- CHRM1 (cholinergic receptor muscarinic 1): biochemical pActivity 4.62
- CYP3A4 (cytochrome P450 family 3 subfamily A member 4): biochemical pActivity 5.0
- LMNA (lamin A/C): biochemical pActivity 6.05
- NFKB1 (nuclear factor kappa B subunit 1): biochemical pActivity 5.4
- PTPN11 (protein tyrosine phosphatase non-receptor type 11): biochemical pActivity 6.5
- SLC12A3 (solute carrier family 12 member 3): inhibitor; drug target
- TSHR (thyroid stimulating hormone receptor): biochemical pActivity 4.85
